vascular associated smooth muscle cell differentiation
Gallus gallus, Gene Ontology annotations

The process in which a relatively unspecialized cell acquires specialized features of a vascular smooth muscle cell.

Identifier: GO:0035886
Synonyms: vascular smooth muscle cell differentiation; VSMC differentiation
Parent terms: is a smooth muscle cell differentiation; part of vasculature development
Child terms with annotated genes: cardiac vascular smooth muscle cell differentiation (2); vascular associated smooth muscle cell development (3)
Aspect: biological process
Evidence codes: IEA electronic annotation

Genes annotated directly (1):
- QKI (QKI, KH domain containing RNA binding): involved in, IEA

Further genes annotated to more specific terms (4):
A0A8V0ZHG0 GATA6 HES1 NOTCH1
